Organism: Homo sapiens
Source: Rat Genome Database disease ontology annotations
Evidence codes: ISS sequence or structural similarity

Genes annotated directly (1):
- CACNA1A (calcium voltage-gated channel subunit alpha1 A): ISS from MouseDO

Further genes annotated to more specific terms (40):
- CACNA1H (calcium voltage-gated channel subunit alpha1 H)
- CACNA2D2 (calcium voltage-gated channel auxiliary subunit alpha2delta 2)
- CACNG2 (calcium voltage-gated channel auxiliary subunit gamma 2)
- CACNG3 (calcium voltage-gated channel auxiliary subunit gamma 3)
- CCND2 (cyclin D2)
- CHD2 (chromodomain helicase DNA binding protein 2)
- CNTNAP2 (contactin associated protein 2)
- DGKD (diacylglycerol kinase delta)
- DNM1 (dynamin 1)
- EFHC1 (EF-hand domain containing 1)
- GABRA1 (gamma-aminobutyric acid type A receptor subunit alpha1)
- GABRA6 (gamma-aminobutyric acid type A receptor subunit alpha6)
- GABRB3 (gamma-aminobutyric acid type A receptor subunit beta3)
- GABRG2 (gamma-aminobutyric acid type A receptor subunit gamma2)
- GATM (glycine amidinotransferase)
- GLUD1 (glutamate dehydrogenase 1)
- GRIK1 (glutamate ionotropic receptor kainate type subunit 1)
- GRIN2A (glutamate ionotropic receptor NMDA type subunit 2A)
- GRIN2B (glutamate ionotropic receptor NMDA type subunit 2B)
- HCN1 (hyperpolarization activated cyclic nucleotide gated potassium channel 1)
- HSPA8 (heat shock protein family A (Hsp70) member 8)
- HTR7 (5-hydroxytryptamine receptor 7)
- JRK (Jrk helix-turn-helix protein)
- KCNK9 (potassium two pore domain channel subfamily K member 9)
- KCNQ2 (potassium voltage-gated channel subfamily Q member 2)
- KCNQ3 (potassium voltage-gated channel subfamily Q member 3)
- LGI4 (leucine rich repeat LGI family member 4)
- MMP9 (matrix metallopeptidase 9)
- PCDH19 (protocadherin 19)
- PRICKLE1 (prickle planar cell polarity protein 1)
- RARS2 (arginyl-tRNA synthetase 2, mitochondrial)
- RELN (reelin)
- SCN1A (sodium voltage-gated channel alpha subunit 1)
- SCN1B (sodium voltage-gated channel beta subunit 1)
- SCN2A (sodium voltage-gated channel alpha subunit 2)
- SLC2A1 (solute carrier family 2 member 1)
- SPTAN1 (spectrin alpha, non-erythrocytic 1)
- SRPX2 (sushi repeat containing protein X-linked 2)
- TBC1D24 (TBC1 domain family member 24)
- ZEB2 (zinc finger E-box binding homeobox 2)

Disease: childhood electroclinical syndrome
An electroclinical syndrome with onset in childhood between one and 12 years of age.
Identifier: DOID:0050704
Parent terms: is a absence epilepsy
Child terms with annotated genes: Lennox-Gastaut syndrome (12); childhood absence epilepsy (20); Landau-Kleffner syndrome (2); benign epilepsy with centrotemporal spikes (12)
